PMC10968558__F3
Homo sapiens, Harmonizome dataset PFOCR Pathway Figure Associations 2024

Alteration of DNA damage response in the pathogenesis of SCA3 (Pathway Figure Optical Character Recognition, )

Study: PMC10968558
Link: https://pfocr.wikipathways.org/figures/PMC10968558__F3.html
Set type: pathway
Association: protein-pathway associations extracted from figures in published literature
Measurement: association by literature curation

Genes (8):
ATM, ATR, BAX, CHEK1, MDC1, PMAIP1, PNKP, TP53
